Organism: Rattus norvegicus
Source: miEAA, Cellular miRNAome Highly expressed mature

microRNAs (12):
rno-miR-10a-5p, rno-miR-125a-5p, rno-miR-125b-5p, rno-miR-127-3p, rno-miR-143-3p, rno-miR-21-5p, rno-miR-22-3p, rno-miR-222-3p, rno-miR-27a-3p, rno-miR-29a-3p, rno-miR-92a-3p, rno-miR-99b-5p

microRNA set: Highly expressed in Mesangioblast derived
